Organism: Homo sapiens
Source: DisGeNET, all sources
Class: Disease or Syndrome; Congenital Abnormality

Score 0.3 or more (1):
POMC

Score below 0.1, mostly text-mined (12):
- GLUL (glutamate-ammonia ligase)
- IGF1 (insulin like growth factor 1)
- IL18 (interleukin 18)
- MARCKS (myristoylated alanine rich protein kinase C substrate)
- NOS1 (nitric oxide synthase 1)
- PTGS2 (prostaglandin-endoperoxide synthase 2)
- TLR4 (toll like receptor 4)
- TTN (titin)
- VEGFA (vascular endothelial growth factor A)
- RIN2 (Ras and Rab interactor 2)
- VANGL2 (VANGL planar cell polarity protein 2)
- DMRT3 (doublesex and mab-3 related transcription factor 3)

Disease: Spastic cerebral palsy
UMLS: C0338596
